regulation of cell morphogenesis
Homo sapiens, Harmonizome dataset GO Biological Process Annotations 2025

Any process that modulates the frequency, rate or extent of cell morphogenesis. Cell morphogenesis is the developmental process in which the shape of a cell is generated and organized. (Gene Ontology, GO_0022604)

Link: http://amigo.geneontology.org/amigo/term/GO:0022604
Set type: biological process
Association: gene-biological process associations from curated gene annotations
Measurement: association by literature curation

Genes (31):
CAMSAP1, STRIP1, PDZD8, BCL9L, WTIP, FMNL2, FERMT2, PDPN, PHIP, MACF1, MYO9A, ZMYM6, ZNF135, MFSD2A, LARP4, CLDN3, CAPZB, EFNA5, ZMYM3, FITM2, NTNG2, CLDN4, SH3D19, SPARC, ZRANB1,
ZMYM4, VPS72, ARC, CD44, VIL1, MOV10
